Organism: Sus scrofa
Source: Gene Ontology annotations
Aspect: biological process
Evidence codes: IEA electronic annotation; ISS sequence or structural similarity

Genes annotated directly (1):
- SOX9 (SRY-box transcription factor 9): involved in, ISS

Genes annotated directly: involved in, IEA (7):
NOTCH1, ENG, ISL1, HEYL, TBX20, ADAMTS5, SMAD2

Further genes annotated to more specific terms (8):
SNAI1, ROBO2, SMAD4, GATA5, BMP2, BMP7, DCHS1, APLNR

GO term: endocardial cushion morphogenesis
The process in which the anatomical structure of the endocardial cushion is generated and organized. The endocardial cushion is a specialized region of mesenchymal cells that will give rise to the heart septa and valves.
Identifier: GO:0003203
Parent terms: is a mesenchyme morphogenesis; part of heart morphogenesis; part of endocardial cushion development
Child terms with annotated genes: endocardial cushion formation (10); endocardial cushion fusion (1)
